# negative regulation of macrophage apoptotic process

Organism: Canis lupus familiaris
Source: Gene Ontology annotations
Aspect: biological process
Evidence codes: IEA electronic annotation

Any process that stops, prevents, or reduces the frequency, rate or extent of macrophage apoptotic process.

Genes annotated directly (1):
- SELENOS (selenoprotein S): involved in, IEA

Identifier: GO:2000110
Parent terms: is a negative regulation of myeloid cell apoptotic process; is a negative regulation of leukocyte apoptotic process; is a regulation of macrophage apoptotic process
Regulates: negatively regulates macrophage apoptotic process
